Organism: Mus musculus
Source: miEAA, miRBase Seed family mature

microRNAs (1):
- mmu-miR-6999-3p

microRNA set: UUCAGCU
